Glutethimide
Homo sapiens, Harmonizome dataset DrugBank Drug Targets

Link: http://www.drugbank.ca/drugs/DB01437
Set type: drug
Association: protein-drug associations by manual literature curation
Measurement: association by literature curation

Genes (17):
- CYP11A1 (cytochrome P450 family 11 subfamily A member 1)
- GABRA1 (gamma-aminobutyric acid type A receptor subunit alpha1)
- GABRA2 (gamma-aminobutyric acid type A receptor subunit alpha2)
- GABRA3 (gamma-aminobutyric acid type A receptor subunit alpha3)
- GABRA4 (gamma-aminobutyric acid type A receptor subunit alpha4)
- GABRA5 (gamma-aminobutyric acid type A receptor subunit alpha5)
- GABRA6 (gamma-aminobutyric acid type A receptor subunit alpha6)
- GABRB1 (gamma-aminobutyric acid type A receptor subunit beta1)
- GABRB2 (gamma-aminobutyric acid type A receptor subunit beta2)
- GABRB3 (gamma-aminobutyric acid type A receptor subunit beta3)
- GABRD (gamma-aminobutyric acid type A receptor subunit delta)
- GABRE (gamma-aminobutyric acid type A receptor subunit epsilon)
- GABRG1 (gamma-aminobutyric acid type A receptor subunit gamma1)
- GABRG2 (gamma-aminobutyric acid type A receptor subunit gamma2)
- GABRG3 (gamma-aminobutyric acid type A receptor subunit gamma3)
- GABRP (gamma-aminobutyric acid type A receptor subunit pi)
- GABRQ (gamma-aminobutyric acid type A receptor subunit theta)
